facioscapulohumeral muscular dystrophy 3
Xenopus laevis, Alliance of Genome Resources disease annotations

A facioscapulohumeral muscular dystrophy characterized by adult onset of proximal muscle weakness affecting the face, neck, scapular muscles, and upper and lower limbs that has material basis in the combination of a homozygous mutation in the LRIF1 gene on chromosome 1p13 and presence of a haplotype on chromosome 4 that is permissive for DUX4 expression.

Identifier: DOID:0060917
Synonyms: facioscapulohumeral muscular dystrophy 3, digenic; facioscapulohumeral muscular dystrophy type 3; FSHD3
Parent terms: is a digenic disease; is a facioscapulohumeral muscular dystrophy
Evidence codes: IEA electronic annotation

Associated genes (1):
- lrif1.L (ligand dependent nuclear receptor interacting factor 1 L homeolog): implicated via orthology, IEA based on LRIF1 (Hsa)
